Organism: Homo sapiens
Source: Alliance of Genome Resources disease annotations
Evidence codes: IEP expression pattern

Associated genes (1):
- SLC7A5 (solute carrier family 7 member 5): marker, IEP PMID:18440724

Disease: large cell neuroendocrine carcinoma
A lung large cell carcinoma that derives from neuroendocrine cells.
Identifier: DOID:0050872
Parent terms: is a large cell carcinoma; is a lung large cell carcinoma
